# cell adhesion molecule production (GO:0060352)

Organism: Rattus norvegicus
Source: miEAA, GO Annotations indirect mature

microRNAs (3):
- rno-miR-290
- rno-miR-378a-3p
- rno-miR-378a-5p
